Organism: Mus musculus
Source: Gene Ontology annotations
Aspect: biological process
Evidence codes: IMP mutant phenotype; ISO sequence orthology

Genes annotated directly (4):
- Fgf10 (fibroblast growth factor 10): acts upstream of or within, ISO
- Shh (sonic hedgehog signaling molecule): acts upstream of or within, IMP PMID:9731532
- Tmtc3 (transmembrane and tetratricopeptide repeat containing 3): acts upstream of or within, IMP PMID:21956870
- Tnc (tenascin C): involved in, ISO

GO term: bud outgrowth involved in lung branching
The process in which a region of the lung epithelium initiates an outgrowth.
Identifier: GO:0060447
Synonyms: bud formation involved in lung branching
Parent terms: is a branch elongation of an epithelium; part of epithelial tube branching involved in lung morphogenesis
